Organism: Mus musculus
Source: CellMarker 2.0
Tissue: Breast
Condition: Breast Cancer

Marker genes (3):
- Cd14 (CD14 antigen): experiment (PMID 33378681)
- Aldh1a3 (aldehyde dehydrogenase family 1, subfamily A3): experiment (PMID 33378681)
- Kit (Kit proto-oncogene receptor tyrosine kinase): experiment (PMID 33378681)

Cell type: Luminal progenitor cell, Breast, Breast Cancer
Cell Ontology: CL:0009116
Papers: Aging-Associated Alterations in Mammary Epithelia and Stroma Revealed by Single-Cell RNA Sequencing. Cell reports 2020 (PMID 33378681)
